Gene list: MEPCE
Species: Homo sapiens
Database: Enrichr library huMAP
Set type: proteins that physically interact with the named protein or belong to its complex
Resource: http://proteincomplexes.org/

Genes (29):
HNRNPU IGF2BP1 NPM1 RPL10 RPL11 RPL23A RPL24 RPL32 RPL35 RPL36 RPL6 RPL7 RPL7A RPL8 RPS10 RPS13 RPS14 RPS17 RPS18 RPS19 RPS25 RPS27 RPS3 RPS3A RPS4X
RPS5 RPS6 RPS8 TSR1
